microRNA set: KCTD4
Species: Homo sapiens
Database: miEAA, miRTarBase mature

microRNAs (1):
- hsa-miR-132-3p
